PMC4675970-srep17957-s4.xls-Sheet1-FCD5 - Up
Homo sapiens, Enrichr library Rummagene signatures

Study: PMC4675970
Set type: gene sets mined from supplementary tables of open-access papers
Resource: https://rummagene.com/

Labelled up (1292):
PTPN9, SLC16A3, AKR7A2, PBK, FCGR2B, DLG3, TRO, HAUS1, PYCARD, GCC1, SNCA, PLSCR1, DHRS9, NAPRT, FADS1, CCDC88A, PLIN1, EPRS1, MAP3K12, OAZ1, JMJD4, TM6SF1, KIF15, CEP43, PSG9,
LDHA, TMEM106C, DERA, PNPLA3, AK4, SOX17, IFI30, RAD54B, MAPKAP1, PFKFB3, NUDT14, IL10, ABCC5, RRAS, CCHCR1, CDC25A, PPP1R10, BRCA1, IFNAR1, FIG4, SLX4IP, UGT2B10, GLMP, SGO2, CDCA7,
MACF1, IFIT1B, RAB40A, DUSP19, SYNGR1, KHDC1, POLH, THOC2, NPR2, NR2F6, P4HA2, ENPP2, DRC4, OIP5, MRPL35, SP140L, ELP3, GPR82, PCED1B, HROB, CAP1, DCAF12, HTATIP2, MAT2A, FABP5P3,
SKA1, BICD1, TRAPPC12, PUDP, DCBLD2, AHRR, MRPS14, PINLYP, B9D1, AIF1, DNASE1, KIF23, SLC26A7, MYL6B, PYCR3, H3C13, TICRR, KHDC1L, PPCDC, NUDT13, HPGD, FAM161A, BLVRB, H4C5, ANXA2P2,
ACOT7, AICDA, PIGN, PRMT7, GTSE1, S1PR4, WDR1, L1CAM, HSD17B12, PTTG2, H4C15, FRZB, ALDOA, ITGB2, IBSP, PSMB9, ZBTB3, VMP1, MFAP5, ENTPD1, QTGAL, NADK, HIBCH, PRL, CR2,
PPFIBP1, SKA3, CABLES1, SLAMF6, PNP, MVD, RAC2, MALSU1, GM2A, MEST, TOP2A, GSTM4, SPAG5, TAF1B, ANXA2, PSG1, CELF5, METTL21A, MED18, NLN, TXN, FBXO22, GBP3, TCF19, TRAF3IP3,
VPS35, LY75-CD302, SNX21, MTHFSD, FBXO31, H4C11, LRTOMT, SERPINE2, UGT2B7, NDUFAF3, KRT27, UBE3C, MYBL2, ZNF382, SLC35G1, NIPSNAP1, RAD51C, SKAP2, TFDP1, ZEB2, LXN, CCNA2, TOR1AIP2, H4C9, SCCPDH,
UNG, CEP44, MYO1B, SHCBP1, H3C2, LYAR, TRAP1, WDR76, TRIQK, NCDN, DIAPH3, DYNLL1, RNASEH2A, CD96, UNC13D, WLS, MBOAT2, MAD2L1, UGDH, THEM6, ROBO3, CBR4, FGF7, PRIMPOL, ODAD3,
PRELID2, ALDH7A1, APOBEC3G, ARPC4, H2AC8, AMOTL1, TMEM182, FAM111A, G3BP1, BFSP2, PCLAF, FOLR3, POLR3K, ANXA3, ABHD2, E2F7, AKR7A3, EXOSC3, MYCBP, PARP9, STAT1, SCD, FCRLB, PRMT2, ATP6V0A4,
ABRACL, FAM186A, ZDHHC16, ACP6, ACSM5, TMA16, PRDX2, CENPO, SMIM14, PCCB, GUCY1B1, CDT1, VTCN1, MTHFD1, RMND1, RAD50, TMEM14A, PEX11A, METTL13, ADSL, PTTG1, GBP1, CTNS, PTPRR, TMEM218,
HS2ST1, CDC6, RFX2, PLGRKT, SPA17, VANGL1, FAHD2B, HSD17B6, CGNL1, FHOD1, MAPK12, PTPN18, ETFA, H2BC5, JRK, CDC42BPA, LSS, COL5A1, FOXM1, ZNF679, IFTAP, USP18, HPF1, PTGR3, NCAPD2,
MBOAT7, DACH1, MELK, TPI1, TREML2, TRIP13, KCNK1, SS18L1, WNT2B, H4C6, B3GALNT1, PPM1E, DONSON, ALDH6A1, NR1I2, THYN1, RSU1, FANCA, NUF2, FCRLA, ST6GALNAC5, FANCI, PRDX3, LCK, PKP4,
LCP1, RRM2, ZNF486, FGD2, MEF2C, VWA5A, NR6A1, CNTNAP1, CPNE2, KHK, FANK1, DEPDC1B, HSDL2, CAMKMT, ARL10, SMARCAL1, ATXN7L1, ANK1, RLN2, ABHD4, SELL, DFFB, NDUFA11, SIAE, PLCE1,
CEP162, RTKN2, NUDCD1, IDH1, TMC5, CEP128, RPS27L, APOBEC3B, BIRC5, GPT2, ATPSCKMT, GZMB, CRACD, SLC39A4, ESR2, RAB40B, BMAL2, FKBP1A, PTPN6, ALDOC, PTGR1, JAKMIP2, CLNS1A, ANKH, KCNC4,
FKBP15, ALDH1L2, TRIM46, KIF20A, BRI3BP, SLC25A20, CLGN, DUT, RRAGD, RASGRF1, ERCC8, CNGB1, ATP11C, INPP5B, RPUSD3, TBCD, RNASEL, TBL1Y, SRD5A1, CLIC5, POU2AF3, APOBEC3F, KNOP1, AGXT, IKZF1,
RRBP1, PIGF, RLN1, PCBD2, METTL15, GNA11, LPXN, FOLR2, HPSE, CDCA8, MPV17, SYK, ZKSCAN4, TRIM25, BIK, GZMH, AP2B1, GINS1, VRK2, CPM, HDAC8, KIAA0319L, SIRT5, PDE6B, KLHDC9,
SPATA6, TTC39A, POLQ, CTNNA1, CBR1, FOXE1, DHDDS, BMP2K, CAMKK2, CKAP2L, PPT1, RWDD2B, NHLRC3, DYRK3, NQO2, TOMT, LMNB1, AGFG2, ACTA2, BID, PIN4, CENPU, LIMK2, GCAT, CAPN6,
JAM2, ATPAF1, GSTZ1, TTLL4, WNT6, CCL22, CYB561A3, H2AC4, FH, NUDT6, HINT2, KPTN, LAPTM4B, NUDT22, CTBP2, MYLK3, KLHL22, CD53, TOMM5, KIF18B, UGT2B11, ASCL2, PTTG3P, RPA1, XXYLT1,
ALOX5AP, CCNB2, PTPDC1, TPX2, RHBDL3, OGFOD2, PALLD, ZNF174, HDDC2, MAP6, CNTROB, TRIM69, KCNK6, SLC39A9, DIXDC1, SLF2, CPOX, MAPK11, SPARC, ANXA5, SPATA17, GBGT1, SORD, BLNK, VEGFA,
CENPF, GPR19, OAS3, PSG7, NEDD8, KCNA6, TNFSF10, ATG10, UGT2B15, PDK2, RAD54L, H4C14, TTK, PDCD2, GTSF1L, NREP, FDFT1, LY96, CEP57L1, MRI1, HJURP, DGKZ, SCRN2, CAMK1, TPMT,
TMEFF1, SMC1A, LILRB1, SHQ1, ADAMTS18, GPR180, LMO2, FDPS, FBN1, SHLD1, KIF4B, AKR1A1, PYHIN1, CENPK, ARL11, RBL1, RECQL5, GCHFR, NFATC4, KCNS3, COX15, TMSB15A, RPE, PHTF1, INTS3,
HPRT1, IGSF8, DTX3L, SQOR, DPAGT1, CASR, GAS2L3, SMC2, METTL3, SPRED1, OGG1, MMAB, PKM, DENND6B, SYT17, PUS7, BATF, L3MBTL1, PCBD1, TMEM97, TSPO, MINPP1, ADM, COQ5, MEAK7,
SANBR, KIF11, VCAN, UBE3D, BCL11A, RPRD1A, PPP1R1C, THNSL1, ACYP1, ARHGAP42, ALDH18A1, FLCN, MEX3D, HLTF, GSTP1, CALML4, RPS6KA1, ARF3, DMRT2, MRPS11, PRKAR1B, MTIF3, TIPE2, TCL1A, TBC1D24,
GTPBP10, CRISP1, FAHD2A, CCDC15, HDAC1, LIPA, NIBAN2, FLT1, CHAC2, RNF170, SGK1, AGTRAP, AURKA, MCM4, HK2, FJX1, WBP2NL, LRRC18, HDHD2, ADGRE2, AOPEP, MSRB1, GRK3, MYB, GTF2H4,
CCDC34, SLC25A19, RGS10, IL10RB, CLEC4D, ASF1B, CDKL1, MGAT3, UBE2C, SMARCA4, PNPO, CASQ1, FCGR2C, SLC27A5, SCLT1, SLC44A1, POP1, ARRB1, WDR3, GLDC, DRC11, DENND2D, RAB15, PIMREG, TBC1D8B,
GLRX, PLPBP, BOLA3, PRXL2A, PTHLH, PRDX1, ERI2, INCENP, PLK4, GGCT, C1GALT1C1, VKORC1, LRRC1, SPIDR, CDK1, CWC27, PUS10, PPFIA3, LYRM7, MND1, UBAP2, CCND2, VDAC3, GGH, NT5M,
MELTF, C1RL, DPYSL2, ARHGAP19, ENO1, AGO3, NTN4, SLAMF1, CHEK1, MCM10, CCDC13, ALG10B, TPGS2, KIF4A, DMAC1, LRRC34, WDR77, GLS, PDAP1, MYH10, SLC26A6, KCNMB4, SLC16A5, NUDT5, H3C15,
NCKAP1L, VKORC1L1, CDC20, OGDH, ARHGAP22, NT5DC2, EBI3, RAB40AL, SLC38A10, TSEN54, PML, FES, OSTF1, NEK2, PPP2R1B, NEDD4L, ZMYM6, HMGCR, GTF2H1, MSRB2, KIF26A, CDK2AP2, PSRC1, SLX9, JPT1,
DHFR, IRF2, ENO2, NQO1, TYMS, NDN, SLC17A4, CIP2A, NAGS, HES2, DSCC1, ALPK1, SDCCAG8, PLA2G12A, ARPC5, MNDA, NASP, ABAT, ENG, EPS8L2, ESYT1, IFIT1, EGR2, CEACAM7, FKBP1C,
EXO1, DGKG, DLGAP5, PRPS2, SKA2, CFAP54, POLE2, SLC25A40, COA3, IPO11, RER1, MKI67, SLC25A11, ZFTRAF1, TM7SF3, SPC24, FBXO43, CEP41, DTD2, LDLR, BCAT2, H4C12, POLR1E, PLSCR3, TBC1D19,
IFI35, TBL1X, ABCB9, LILRB2, HMGB2, CCL4L2, CRIPT, TCHP, PLEKHA6, FAM162B, CD19, GPX1, POU2AF1, DCAF7, ARMCX2, ACTL6A, SSX2IP, RTEL1, PSG8, SAMD14, PDGFA, MACROD1, BPNT1, XRCC4, PREPL,
TMTC2, AP1S1, PCDH1, PDLIM5, CLDN23, NCAPG, CDC25C, LILRA3, TPP1, ZFP41, APOBEC3D, TMEM107, FCGR2A, MPG, DPCD, DMC1, MPI, RASGEF1A, GPRC5C, VSIG10, BICD2, HIBADH, LRP6, SCN7A, TMCO6,
WDR59, ABCB5, HELLS, PEX6, SAMD9L, FKBP9, CAT, TROAP, STX7, ADAMDEC1, RASSF4, ARPC1B, CNTLN, ELP4, SORBS2, APCDD1, MRPL57, TFB1M, SPATA9, H4C13, ARV1, HOXB7, NAGA, FKTN, MROH8,
RECQL4, AKR7L, PCCA, NDFIP2, PDE4DIP, EFCAB3, SCRN3, DOK3, ARHGAP30, ATXN10, CCL4L1, BUB1, FANCB, CYP1B1, SAC3D1, CAMSAP2, E2F2, NDC80, GALNT5, HTR3A, KLHDC7B, PAM, ANXA6, LTB4R, MYL9,
LRG1, MAST4, MPND, ALPK2, MVB12A, PDZD11, POC1A, MRPL52, SLC38A9, PARP1, RNFT2, CTDSPL, CEACAM1, DES, TCEAL9, PLS1, ZNF358, CASP6, TRIM14, H4C8, HESX1, RUVBL1, SH3RF1, FUT7, CXCL13,
ZNF722, SELENOH, TRIOBP, LDAH, OSGEPL1, MSH2, ABHD6, MECOM, RPEL1, DHFR2, TFDP3, ANAPC16, CD24, PHB1, TMEM161A, SIRT4, GBP2, IMPDH2, NEK9, THBS1, BARD1, UQCC2, CSTPP1, NR0B1, CYSLTR1,
CD180, ARHGEF39, GART, LILRB5, POLA1, RTKN, E2F8, TBCE, SLC25A43, STYXL1, H3C14, GTF2IRD1, CD300C, CDC45, MGST3, MCM3, SPATA7, AAMDC, PAICS, WDHD1, CENPW, SRR, CKLF, SETDB2, ACOT13,
TK1, BCAT1, GID4, KIFC1, SLC35H1, FABP5, KHSRP, NAPEPLD, CNPY2, MCM6, SMCO4, CDCA5, ELOVL6, PEX13, MRS2, PARS2, WDR54, TONSL, RACGAP1, ACSL5, UGT2B4, DPP3, RFTN1, LPAR5, LILRA4,
NDUFC1, ALAD, TOX, HEMK1, CCL4, ESPL1, BNIP3, EHD3, MEIG1, TBC1D31, SH2D3C, FSD1L, SLC16A14, NCAPH, KIAA1217, CCNB1, BUB1B, CENPE, UBFD1, RAD51AP1, CD9, ICMT, NEMP1, H4C3, TRIM9,
CD274, DNPH1, EAF2, MPZL1, APOLD1, UBE2T, PCNA, RMI2, PSG6, SLC2A13, ERCC6L, CEACAM6, PPFIA4, HSD17B4, DECR1, BEND7, INTS7, TNP1, RAB23, RFESD, GATM, PAPOLG, ITGB3BP, MUC20, IQCH,
PLXNA2, GAS6, SALL2, LILRA1, EEF1AKMT1, CDKN3, RAB3B, MTCL3, RIDA, PIF1, OAS2, MAP7, SLC31A1, SMTN, ARHGEF6, STRIP2, SLC35B4, ABHD17C, ODF2, ALG10, APOBEC3H, AK4P3, MAP2K6, VPS41, ANXA4,
NT5DC1, OTUD7B, REEP6, PANK1, TRMT1L, STAU2, CLCC1, ZC3H12C, GPR137B, CCNE2, USP41P, CTSB, ATP2B4, NMRK1, WDR62, PDLIM7, UHRF1, PHF19, CEP250, CCDC18, CDCA2, NUDT7, GPSM2, DHCR24, CTSH,
SLC39A14, ARMC10, CASP1, PDIA4, UGT2B28, DEPDC1, SLC43A3, ARNT, ASB13, PSG3, RNASEH2C, ZNF735, TSPAN4, RAB33A, H4C1, OAS1, TSHZ2, KIF2C, MIF, LAT2, KCTD12, RAD52, M6PR, CENPI, H2AC7,
LY75, LGALS3, KLHL23, WBP1L, SIRAL1, KIF24, PRR11, CD72, ANP32A, TOR4A, EPOR, VANGL2, LRCH3, HCFC1R1, PRPSAP1, OXR1, NSD2, ZNF471, GOLPH3L, ANP32CP, H4C2, VPS53, MTHFD2, CDK5, ESCO2,
PAIP2B, NME1, CAMSAP1, IGSF3, DTNA, AURKB, SKIC8, TUBB, PSG4, PLXNB2, GPALPP1, CLSPN, CEP55, ZNF880, UGT2B17, NDUFB5, TADA3, FZD2, CYBC1, RTN2, CANX, KLHDC1, SP140, TALDO1, TRMT2A,
JAK3, AK2, ACTG1, RIMS3, MARCKSL1, FADS2, HDDC3, P3H4, ELAVL1, LILRA6, VPS45, H4C4, SLAMF7, GINS2, NOL3, PTPRF, ARHGAP31, NPL, METTL15P1, BRIP1, TAFA5, PRIM1, ZNF506, FRAS1, CCNF,
EBP, PIGM, FASTKD1, SOX30, DHRSX, FKBP4, KIF5A, PXMP4, ZC3HAV1L, DARS2, SLC19A1, NDUFAF7, SENP8, CPT1A, PFKFB4, CDCA3, GNGT2, TRIM6, HMMR, DHPS, SLC38A12, CKS1B, GINS4, RNF130, ERO1A,
SPINT1, CEACAM5, ORC2, NFE2L3, ZNRF1, STK3, TGFB1I1, NSMCE1, COMMD4, MS4A4A, GATD3, POLR1G, MRTFA, KDM4C, HCLS1, SNRNP25, CARD6, LACTB2, TMLHE, LRP8, ASPM, BCKDHB, RAB13, LILRA2, GCSAM,
HOPX, PFKM, NUP43, NUSAP1, ZNF609, CENPA, PAGR1, EVI5, ACOX3, CDC7, H1-3, CHL1, RAD51, POP5, CYB5R3, ZNF691, TMEM163, CCDC61, MAP3K6, DTYMK, MOSPD2, APOC1, ITGB3, KIF14, TNFRSF9,
ATOX1, SMAD2, ORC6, NABP1, ANLN, FERMT3, AGPAT3, TDRKH, ZKSCAN3, ELOVL2, MS4A4E, WDR12, PCYT2, PIANP, CISH, DNAJB6, H4C16, SLC60A1, CORO1A, GPER1, CENPN, TCAIM, LIMA1, STMN1, ZNF248,
FAH, ADGRE5, ARMC9, SRBD1, IL2RA, MRPS33, KIRREL2, CBX2, BSPRY, FAM216A, MSANTD3-TMEFF1, PLAUR, SPC25, ZWINT, PDE6D, PXDN, GAPDH, TMEM79, RGS5, ITGB1BP1, BZW2, B3GALNT2, PSAT1, RGL1, YEATS2,
HNRNPA2B1, ECHS1, CD46, CASP2, ATRN, MATCAP1, BHLHE22, CCDC125, PSPH, ARHGAP18, DTL, AIFM2, PDCD6, PXMP2, TBCK, CPAP, ZFP64
